Organism: Bos taurus
Source: Gene Ontology annotations
Aspect: biological process
Evidence codes: IEA electronic annotation

Genes annotated directly (1):
- MAP3K13 (mitogen-activated protein kinase kinase kinase 13): involved in, IEA

GO term: positive regulation of branching morphogenesis of a nerve
Any process that activates or increases the frequency, rate or extent of branching morphogenesis of a nerve.
Identifier: GO:1905492
Synonyms: up regulation of branching morphogenesis of a nerve; up-regulation of branching morphogenesis of a nerve; upregulation of branching morphogenesis of a nerve
Parent terms: is a positive regulation of developmental process; is a positive regulation of multicellular organismal process; is a regulation of branching morphogenesis of a nerve
Regulates: positively regulates branching morphogenesis of a nerve
